# PMC2834616__F4

Organism: Homo sapiens
Source: Harmonizome dataset PFOCR Pathway Figure Associations 2024
Set type: pathway
Association: protein-pathway associations extracted from figures in published literature
Measurement: association by literature curation

EGR3 and miRNAs involving in signaling pathways and regulatory networks in schizophrenia and nervous system (Pathway Figure Optical Character Recognition, )

Genes (14):
ARC, BCL2, BDNF, DRD2, EGR1, EGR3, GABRA4, GAD1, GRM7, NGF, NGFR, NPY, NRG1, YWHAH

Study: PMC2834616
Link: https://pfocr.wikipathways.org/figures/PMC2834616__F4.html
